Transcription factor: HHEX (hematopoietically expressed homeobox)
Species: Homo sapiens
Database: DoRothEA
Confidence scale: A (highest, curated) to E (lowest, predicted from motifs or co-expression)

Confidence C, negative mode of regulation (10):
A2M ACSS3 ADAP2 ELMO1 NINJ2 NR2F2 PLCG2 SLC23A2 TLE1 WSCD1

Confidence C, positive mode of regulation (1):
- HNF4A (hepatocyte nuclear factor 4 alpha)
